microRNA set: apolipoprotein A-I binding (GO:0034186)
Species: Rattus norvegicus
Database: miEAA, GO Annotations indirect mature

microRNAs (4):
rno-miR-1-3p rno-miR-125a-3p rno-miR-125a-5p rno-miR-455-5p
